metallodipeptidase activity
Canis lupus familiaris, Gene Ontology annotations

Catalysis of the hydrolysis of a dipeptide by a mechanism in which water acts as a nucleophile, one or two metal ions hold the water molecule in place, and charged amino acid side chains are ligands for the metal ions.

Identifier: GO:0070573
Synonyms: metallo-exo-dipeptidase activity; metalloexodipeptidase activity
Parent terms: is a metalloexopeptidase activity; is a dipeptidase activity
Aspect: molecular function
Evidence codes: IBA biological aspect of ancestor; IEA electronic annotation

Genes annotated directly (1):
- CPQ (carboxypeptidase Q): enables, IEA; IBA

Genes annotated directly: enables, IEA (6):
ACE, ADAM10, CNDP1, CNDP2, DPEP1, DPEP2
